Organism: Homo sapiens
Source: GeneSigDB
Tissue: Leukemia
Study organism: Human
Platform: Custom cDNA Array
Source paper: PMID 15013775, Table11

Genes (31):
ANTXR1 BIN1 CAV1 CD99 CDH2 CDK6 CRMP1 CTNNA1 FCGRT FGFR4 FNDC5 GATM HCLS1 HLA-DMA HLA-DQA1 KDSR MLLT11 MN1 MYO1B NF2 NME1 OLFM1 PBX1 PTPN13 RCVRN
SFRP1 SGCA TNNT1 TNNT2 YAP1 YBX3

Signature: Leukemia_Fu04_32genes
Table 1. Genes selected by our method on the microarray dataset of SRBCTs
